positive regulation of activated T cell proliferation
Homo sapiens, Harmonizome dataset GO Biological Process Annotations 2023

Any process that activates or increases the rate or extent of activated T cell proliferation. (Gene Ontology, GO_0042104)

Link: http://amigo.geneontology.org/amigo/term/GO_0042104
Set type: biological process
Association: gene-biological process associations from curated gene annotations
Measurement: association by literature curation

Genes (20):
- IL2 (interleukin 2)
- IL23R (interleukin 23 receptor)
- TMIGD2 (transmembrane and immunoglobulin domain containing 2)
- IGFBP2 (insulin like growth factor binding protein 2)
- AGER (advanced glycosylation end-product specific receptor)
- PYCARD (PYD and CARD domain containing)
- IGF1 (insulin like growth factor 1)
- IL18 (interleukin 18)
- RPS3 (ribosomal protein S3)
- HMGB1 (high mobility group box 1)
- PPP3CA (protein phosphatase 3 catalytic subunit alpha)
- FADD (Fas associated via death domain)
- IL12RB1 (interleukin 12 receptor subunit beta 1)
- HHLA2 (HHLA2 member of B7 family)
- ICOSLG (inducible T cell costimulator ligand)
- IL12B (interleukin 12B)
- IGF2 (insulin like growth factor 2)
- TNFSF9 (TNF superfamily member 9)
- CD24 (CD24 molecule)
- IL23A (interleukin 23 subunit alpha)
